# postsynaptic density membrane (GO:0098839)

Organism: Rattus norvegicus
Source: miEAA, GO Annotations indirect mature

microRNAs (10):
- rno-miR-29b-3p
- rno-miR-132-3p
- rno-miR-290
- rno-miR-29a-3p
- rno-miR-139-5p
- rno-miR-298-5p
- rno-miR-181a-5p
- rno-miR-24-3p
- rno-miR-497-5p
- rno-miR-29c-3p
